microRNA set: type 1 galanin receptor binding (GO:0031764)
Species: Homo sapiens
Database: miEAA, GO Annotations indirect mature

microRNAs (8):
- hsa-miR-7151-5p
- hsa-miR-4671-5p
- hsa-miR-889-5p
- hsa-miR-885-5p
- hsa-miR-4699-5p
- hsa-miR-20a-3p
- hsa-miR-345-5p
- hsa-miR-4522
